Organism: Mus musculus
Source: singleCellBase
Tissue: Head

Markers, PMID 32066983 (1):
- Hexb (hexosaminidase B)

Cell type: Microglia cells, Head
Papers: Spatiotemporal single-cell analysis of gene expression in the Mouse suprachiasmatic nucleus
